# microtubule nucleator activity

Organism: Caenorhabditis elegans
Source: Gene Ontology annotations
Aspect: molecular function
Evidence codes: IBA biological aspect of ancestor

The action of a molecule that provides a shape mimicking the end of a microtubule to seed the formation of a new microtubule via self-assembly.

Genes annotated directly (1):
- tbg-1 (Tubulin gamma chain): enables, IBA

Identifier: GO:0140490
Synonyms: microtubule nucleation template activity
Parent terms: is a molecular template activity
